Organism: Bos taurus
Source: Gene Ontology annotations
Aspect: biological process
Evidence codes: ISS sequence or structural similarity

Genes annotated directly (1):
- STX1A (syntaxin 1A): involved in, ISS

Further genes annotated to more specific terms (1):
CARTPT

GO term: positive regulation of catecholamine secretion
Any process that activates or increases the frequency, rate or extent of the regulated release of a catecholamine.
Identifier: GO:0033605
Synonyms: up regulation of catecholamine secretion; up-regulation of catecholamine secretion; upregulation of catecholamine secretion
Parent terms: is a regulation of catecholamine secretion; is a positive regulation of amine transport; is a positive regulation of secretion by cell
Regulates: positively regulates catecholamine secretion
Child terms with annotated genes: positive regulation of norepinephrine secretion (1); positive regulation of epinephrine secretion (1)
